Organism: Homo sapiens
Source: miEAA, TransmiR Transcription factors precursor

microRNAs (2):
hsa-mir-15a, hsa-mir-16-1

microRNA set: REPIN1
